Organism: Mus musculus
Source: miEAA, GO Annotations indirect mature

microRNAs (4):
- mmu-miR-29b-1-5p
- mmu-miR-29a-3p
- mmu-miR-149-5p
- mmu-let-7b-5p

microRNA set: metanephric glomerular mesangium development (GO:0072223)
